# cerebellar molecular layer morphogenesis

Organism: Bos taurus
Source: Gene Ontology annotations
Aspect: biological process
Evidence codes: IEA electronic annotation

The process in which the anatomical structure of the cerebellar molecular layer is generated and organized. The molecular layer is the outermost layer of the cerebellar cortex. It contains the parallel fibers of the granule cells, interneurons such as stellate and basket cells, and the dendrites of the underlying Purkinje cells.

Genes annotated directly (1):
- ZNF365 (zinc finger protein 365): involved in, IEA

Further genes annotated to more specific terms (1):
- DLL1 (delta like canonical Notch ligand 1)

Identifier: GO:0021687
Parent terms: is a anatomical structure morphogenesis; part of cerebellar molecular layer development; part of cerebellar cortex morphogenesis
Child terms with annotated genes: cerebellar molecular layer formation (1)
